GO term: succinate-CoA ligase activity
Species: Canis lupus familiaris
Database: Gene Ontology annotations
Description: Catalysis of the reaction: succinate + CoA + nucleotide triphosphate = nucleotide diphosphate + phosphate + succinyl-CoA.
Identifier: GO:0004774
Parent terms: is a CoA-ligase activity
Child terms with annotated genes: succinate-CoA ligase (ADP-forming) activity (2); succinate-CoA ligase (GDP-forming) activity (2)
Aspect: molecular function
Evidence codes: IEA electronic annotation

Genes annotated directly (1):
- SUCLG1 (succinate-CoA ligase GDP/ADP-forming subunit alpha): enables, IEA

Further genes annotated to more specific terms (2):
SUCLG2, SUCLA2
